Organism: Homo sapiens
Source: Harmonizome

glucose-6-phosphate transmembrane transporter activity: SLC37A4
  Catalysis of the transfer of glucose-6-phosphate from one side of the membrane to the other. Glucose-6-phosphate is a monophosphorylated derivative of glucose with the phosphate group attached to C-6. (Gene Ontology, GO_0015152)
galactose 3-o-sulfotransferase activity: GAL3ST1, GAL3ST2, GAL3ST3, GAL3ST4
  Catalysis of the reaction: N-acetyllactosamine + 3'-phosphoadenosine 5'-phosphosulfate = 3-sulfo-N-acetyllactosamine + adenosine 3',5'-bisphosphate. N-acetyllactosamine residues are found in a number of different carbohydrate types. N-acetyllactosamine can also be written as Gal-beta-(1,4)-GlcNAc. (Gene Ontology, GO_0050694)
l-ornithine transmembrane transporter activity: SLC25A15, SLC7A2
  Catalysis of the transfer of L-ornithine from one side of a membrane to the other. L-ornithine is 2,5-diaminopentanoic acid. (Gene Ontology, GO_0000064)
alcohol dehydrogenase activity, zinc-dependent: ADH1A, ADH1B, ADH4, ADH6, ADH7
  Catalysis of the reaction: an alcohol + NAD+ = an aldehyde or ketone + NADH + H+, requiring the presence of zinc. (Gene Ontology, GO_0004024)
rna ligase (atp) activity: RTCB
  Catalysis of the reaction: ATP + ribonucleotide(n) + ribonucleotide(m) = AMP + diphosphate + ribonucleotide(n+m). (Gene Ontology, GO_0003972)
3-hydroxy-2-methylbutyryl-coa dehydrogenase activity: HSD17B10
  Catalysis of the reaction: NAD+ + 2-methyl-3-hydroxybutyryl-CoA = NADH + H+ + 2-methylaceto-acetyl-CoA. (Gene Ontology, GO_0047015)
sodium-dependent multivitamin transmembrane transporter activity: SLC23A2, SLC5A6
  Catalysis of the transfer of a solute or solutes from one side of a membrane to the other according to the reaction: multivitamin(out) + Na+(out) = multivitamin(in) + Na+(in). Multivitamins include pantothenate, biotin and lipoate. (Gene Ontology, GO_0008523)
double-stranded rna-specific ribonuclease activity: DGCR8, DICER1, DROSHA, MRPL44
  Catalysis of the hydrolysis of phosphodiester bonds in double-stranded RNA molecules. (Gene Ontology, GO_0032296)
calcium-dependent protein kinase regulator activity: CAMK2N1, CAMK2N2, CIB1
  Modulates the activity of a calcium-dependent protein kinase, an enzyme which phosphorylates a protein in a calcium-dependent manner. (Gene Ontology, GO_0010858)
calcium- and calmodulin-responsive adenylate cyclase activity: ADCY1, ADCY2, ADCY8
  Catalysis of the reaction: ATP = 3',5'-cyclic AMP + diphosphate, stimulated by calcium-bound calmodulin. (Gene Ontology, GO_0008294)
3-phosphoinositide-dependent protein kinase activity: PDPK1
  Catalysis of the reaction: ATP + a protein = ADP + a phosphoprotein. This reaction requires the presence of a phosphatidylinositol-3-phosphate. (Gene Ontology, GO_0004676)
long-chain fatty acid transporter activity: ABCD1, FABP1, FABP3
  Enables the directed movement of long-chain fatty acids into, out of or within a cell, or between cells. A long-chain fatty acid is a fatty acid with a chain length between C13 and C22. (Gene Ontology, GO_0005324)
neurotrophin trk receptor binding: BDNF, FRS2, GRB2, PIK3R1, PLCG1, SHC1
  Interacting selectively and non-covalently with a neurotrophin TRK receptor. (Gene Ontology, GO_0005167)
glycerol-3-phosphate dehydrogenase activity: GPD1, GPD2
  Catalysis of the reaction: sn-glycerol 3-phosphate + a quinone = glycerone phosphate + a quinol. (Gene Ontology, GO_0004368)
mercury (ii) reductase activity: DLD, GSR, TXNRD2
  Catalysis of the reaction: H(+) + Hg + NADP(+) = Hg(2+) + NADPH. (Gene Ontology, GO_0016152)
utp-activated nucleotide receptor activity: P2RY4
  Combining with a nucleotide and transmitting the signal to a heterotrimeric G-protein complex to initiate a change in cell activity, activated by UTP. (Gene Ontology, GO_0045030)
tfiib-class binding transcription factor activity: TCF4
  Interacting selectively and non-covalently with a basal RNA polymerase II transcription factor of the TFIIB class in order to modulate transcription. The transcription factor may or may not also interact selectively with DNA as well. (Gene Ontology, GO_0001087)
ribonuclease iii activity: DGCR8, DICER1, DROSHA, MRPL44
  Catalysis of the endonucleolytic cleavage of RNA with 5'-phosphomonoesters and 3'-OH termini; makes two staggered cuts in both strands of dsRNA, leaving a 3' overhang of 2 nt. (Gene Ontology, GO_0004525)
4-hydroxy-2-oxoglutarate aldolase activity: HOGA1
  Catalysis of the reaction: 4-hydroxy-2-oxoglutarate = pyruvate + glyoxylate. (Gene Ontology, GO_0008700)
ring-like zinc finger domain binding: RNF2, UBE2I
  Interacting selectively and non-covalently with a RING-like zinc finger domain domain of a protein. The RING-like domain is a zinc finger domain that is related to the C3HC4 RING finger domain. (Gene Ontology, GO_0071535)
hexose phosphate transmembrane transporter activity: SLC37A4
  Catalysis of the transfer of hexose phosphate from one side of the membrane to the other. Hexose phosphates is any of a group of monophosphorylated aldoses with a chain of six carbon atoms in the molecule. (Gene Ontology, GO_0015119)
threonine aldolase activity: SHMT1, SHMT2
  Catalysis of the reaction: L-threonine = glycine + acetaldehyde. (Gene Ontology, GO_0004793)
glutaryl-coa dehydrogenase activity: GCDH
  Catalysis of the reaction: glutaryl-CoA + acceptor = crotonoyl-CoA + CO2 + reduced acceptor. (Gene Ontology, GO_0004361)
l-histidine transmembrane transporter activity: SLC15A4, SLC38A3, SLC38A7
  Catalysis of the transfer of L-histidine from one side of a membrane to the other. L-histidine is 2-amino-3-(1H-imidazol-4-yl)propanoic acid. (Gene Ontology, GO_0005290)
glutamate 5-kinase activity: ALDH18A1
  Catalysis of the reaction: L-glutamate + ATP = L-glutamyl 5-phosphate + ADP + H(+). (Gene Ontology, GO_0004349)
dihydropyrimidinase activity: DPYS, DPYSL2
  Catalysis of the reaction: 5,6-dihydrouracil + H2O = 3-ureidopropionate. (Gene Ontology, GO_0004157)
c5l2 anaphylatoxin chemotactic receptor binding: C3
  Interacting selectively and non-covalently with a C5L2 anaphylatoxin chemotactic receptor. (Gene Ontology, GO_0031715)
glycerate dehydrogenase activity: GRHPR
  Catalysis of the reaction: (R)-glycerate + NAD+ = hydroxypyruvate + NADH + H+. (Gene Ontology, GO_0008465)
selenocysteine lyase activity: SCLY
  Catalysis of the reaction: L-selenocysteine + reduced acceptor = hydrogen selenide + L-alanine + acceptor. (Gene Ontology, GO_0009000)
(1->3)-beta-d-glucan binding: PTX3
  Interacting selectively and non-covalently with (1->3)-beta-D-glucans. (Gene Ontology, GO_0001872)

Collection: GO Molecular Function Annotations 2015
